# Progressive multifocal leukoencephalopathy

Organism: Homo sapiens
Source: Enrichr library Rare Diseases GeneRIF Gene Lists
Set type: genes associated with a disease
Resource: https://www.ncbi.nlm.nih.gov/gene/about-generif

Genes (57):
- SYK (spleen associated tyrosine kinase)
- DOCK8 (dedicator of cytokinesis 8)
- YBX1 (Y-box binding protein 1)
- RAD51 (RAD51 recombinase)
- KITLG (KIT ligand)
- PLAU (plasminogen activator, urokinase)
- CCL5 (C-C motif chemokine ligand 5)
- COL4A1 (collagen type IV alpha 1 chain)
- NFKB1 (nuclear factor kappa B subunit 1)
- HLA-DQB1 (major histocompatibility complex, class II, DQ beta 1)
- DEFA5 (defensin alpha 5)
- CD19 (CD19 molecule)
- CEBPB (CCAAT enhancer binding protein beta)
- CCR2 (C-C motif chemokine receptor 2)
- YWHAZ (tyrosine 3-monooxygenase/tryptophan 5-monooxygenase activation protein zeta)
- AKT1 (AKT serine/threonine kinase 1)
- HTR2B (5-hydroxytryptamine receptor 2B)
- RELA (RELA proto-oncogene, NF-kB subunit)
- BRD4 (bromodomain containing 4)
- SP1 (Sp1 transcription factor)
- TYROBP (transmembrane immune signaling adaptor TYROBP)
- NFATC3 (nuclear factor of activated T cells 3)
- CXCL12 (C-X-C motif chemokine ligand 12)
- CD40LG (CD40 ligand)
- NOTCH3 (notch receptor 3)
- CCR8 (C-C motif chemokine receptor 8)
- MIR126 (microRNA 126)
- BAG3 (BAG cochaperone 3)
- HIF1A (hypoxia inducible factor 1 subunit alpha)
- SEMA3A (semaphorin 3A)
- SPIB (Spi-B transcription factor)
- SRSF1 (serine and arginine rich splicing factor 1)
- CAPN1 (calpain 1)
- FEZ1 (fasciculation and elongation protein zeta 1)
- CCR5 (C-C motif chemokine receptor 5)
- SEMA7A (semaphorin 7A (JohnMiltonHagen blood group))
- HTRA1 (HtrA serine peptidase 1)
- HTR2A (5-hydroxytryptamine receptor 2A)
- SELL (selectin L)
- HTR2C (5-hydroxytryptamine receptor 2C)
- IAPP (islet amyloid polypeptide)
- PDCD1 (programmed cell death 1)
- CD34 (CD34 molecule)
- HLA-DRB1 (major histocompatibility complex, class II, DR beta 1)
- TREM2 (triggering receptor expressed on myeloid cells 2)
- TNF (tumor necrosis factor)
- MECP2 (methyl-CpG binding protein 2)
- LMNB1 (lamin B1)
- CXCL9 (C-X-C motif chemokine ligand 9)
- ITGAL (integrin subunit alpha L)
- ITGA4 (integrin subunit alpha 4)
- PLAUR (plasminogen activator, urokinase receptor)
- STAT1 (signal transducer and activator of transcription 1)
- LYRM7 (LYR motif containing 7)
- AQP4 (aquaporin 4)
- RAG1 (recombination activating 1)
- CAPN2 (calpain 2)
